Catechol-O-methyl-transferase (COMT)
Therapeutic Target Database, successful target

Gene: COMT
Synonyms: S-COMT; MB-COMT; Catechol-O-methyltransferase; COMT
Class: Methyltransferase
EC number: EC 2.1.1.6
Function: Catalyzes the O-methylation, and thereby the inactivation, of catecholamine neurotransmitters and catechol hormones. Also shortens the biological half-lives of certain neuroactive drugs, like L-DOPA, alpha-methyl DOPA and isoproterenol.

Drugs by highest clinical status
Approved: Opicapone (inhibitor); Entacapone (inhibitor); Tolcapone (inhibitor)
Phase 3: Entacapone+levodopa+carbidopa (inhibitor)
Phase 2: BIA 3-202 (inhibitor); CGP-28014 (modulator)
Discontinued in Phase 2: Nitecapone (modulator)
Preclinical: PGX-200097 (inhibitor)
Investigative: 1-(3,4-dihydroxy-5-nitrophenyl)-2-phenoxyethanone (inhibitor); 7,8-dihydroxy-4-phenyl-2H-chromen-2-one (inhibitor); 3,5-Dinitrocatechol (inhibitor); 1-(3,4-dihydroxy-2-nitrophenyl)-2-phenylethanone (inhibitor); 5,6-dihydroxy-7-nitro-2,3-dihydroinden-1-one (inhibitor); 6,7-dihydroxy-8-nitro-1-tetralone (inhibitor); (3,4-DIHYDROXY-2-NITROPHENYL)(PHENYL)METHANONE (inhibitor); BIA (inhibitor)
